Organism: Xenopus laevis
Source: Xenbase phenotype annotations

Genes whose perturbation gives this phenotype (4):
- sobp.S (sine oculis binding protein homolog S homeolog): CRISPR PMID:34414417
- bmpr1b.L (bone morphogenetic protein receptor type 1B L homeolog): morpholino injection PMID:26780949
- sobp.L (sine oculis binding protein homolog L homeolog): CRISPR PMID:34414417
- bmpr1b.S (bone morphogenetic protein receptor type 1B S homeolog): morpholino injection PMID:26780949

Phenotype: decreased size of the branchial arch
An abnormal reduction in the size of the branchial arch.
Identifier: XPO:0103324
Synonyms: abnormally small branchial arch
